Organism: Mus musculus
Source: MSigDB 2026.2.Mm, Mammalian Phenotype Ontology

Members (27):
- Npr1 (natriuretic peptide receptor 1)
- Myh11 (myosin, heavy polypeptide 11, smooth muscle)
- Gja5 (gap junction protein, alpha 5)
- Sucnr1 (succinate receptor 1)
- Adcy3 (adenylate cyclase 3)
- Eln (elastin)
- Clcnkb (chloride channel, voltage-sensitive Kb)
- Kcne1 (potassium voltage-gated channel, Isk-related subfamily, member 1)
- Nr3c2 (nuclear receptor subfamily 3, group C, member 2)
- Ncf1 (neutrophil cytosolic factor 1)
- Ren1 (renin 1 structural)
- Agtr1a (angiotensin II receptor, type 1a)
- Cyp11b1 (cytochrome P450, family 11, subfamily b, polypeptide 1)
- Nos3 (nitric oxide synthase 3, endothelial cell)
- Slc4a5 (solute carrier family 4, sodium bicarbonate cotransporter, member 5)
- Vdr (vitamin D (1,25-dihydroxyvitamin D3) receptor)
- Agt (angiotensinogen)
- Slc12a1 (solute carrier family 12, member 1)
- Tgfb1 (transforming growth factor, beta 1)
- Vamp8 (vesicle-associated membrane protein 8)
- Wnk4 (WNK lysine deficient protein kinase 4)
- Ace (angiotensin I converting enzyme)
- Cyp11b2 (cytochrome P450, family 11, subfamily b, polypeptide 2)
- Clcn2 (chloride channel, voltage-sensitive 2)
- Vav3 (vav guanine nucleotide exchange factor 3)
- Vav2 (vav guanine nucleotide exchange factor 2)
- Slc4a4 (solute carrier family 4 (anion exchanger), member 4)

Set: MP_ABNORMAL_CIRCULATING_RENIN_LEVEL
aberrant blood level of the enzyme which is secreted by the kidney and cleaves a bond in angiotensionogen to generate angiotensin I
Exact source: MP:0003349
